Organism: Homo sapiens
Source: DisGeNET, all sources
Class: Disease or Syndrome

Score 0.3 or more (4):
PNPLA1, GJB2, SGPL1, SUPV3L1

Score 0.1 to 0.3 (140):
STS, FLG, MDM2, TGM1, ABCA12, ALDH3A2, ST14, ALOX12B, VPS33B, SNAP29, ALOXE3, ELOVL4, SLC27A4, CYP4F22, NIPAL4, AP1S1, ANOS1, KRT14, KRT16, CLDN1, TGM5, MPDU1, EBP, MBTPS2, SDR9C7,
CERS3, AHSG, ARSL, BLM, BRAF, CHKB, COL4A5, COL7A1, CSTA, DCC, DUSP6, EMD, ERCC2, ERCC3, FGF8, FGFR1, FHL1, GBA1, GTF2E2, HRAS, IL2RB, ITGB6, KRAS, KRT1, KRT2,
KRT6A, KRT6B, KRT17, LMNA, MT-CO1, MT-CO2, MT-CO3, MT-ND1, MT-ND4, MT-ND5, MT-ND6, MT-TF, MT-TH, MT-TL1, MT-TQ, MT-TS1, MT-TS2, MT-TW, NRAS, PEX1, PEX6, PEX7, PEX10, PEX12, PEX13,
PEX14, PHYH, MAP2K1, MAP2K2, PEX19, PEX2, PEX5, MSMO1, SOX10, SRP54, STIM1, SULT2B1, TACR3, TARS1, RNF113A, PEX3, PEX11B, HESX1, FGF17, HS6ST1, PEX16, PIGL, GINS1, SEMA3A, GJB6,
DOLK, SYNE2, SYNE1, FLRT3, NSMF, PHGDH, PSAT1, ABHD5, SBDS, POMP, IL17RD, SLC29A3, CHD7, PEX26, WDR11, SLURP1, PROK2, VIPAS39, NOD2, CARD14, TMEM43, EFL1, SRD5A3, SPRY4, KISS1R,
ORAI1, NEK9, NLRP3, PROKR2, DNAJC21, MPLKIP, CARMIL2, TMPRSS6, CCDC141, SUMF1, CCDST, FEZF1, GTF2H5, LIPN, SNHG31

Score below 0.1, mostly text-mined (50):
- PNPLA2 (patatin like domain 2, triacylglycerol lipase)
- SPINK5 (serine peptidase inhibitor Kazal type 5)
- IL17A (interleukin 17A)
- AQP6 (aquaporin 6)
- KIF22 (kinesin family member 22)
- KRT10 (keratin 10)
- LBR (lamin B receptor)
- IL23A (interleukin 23 subunit alpha)
- ABCA3 (ATP binding cassette subfamily A member 3)
- AP1B1 (adaptor related protein complex 1 subunit beta 1)
- AMY2B (amylase alpha 2B)
- ARSA (arylsulfatase A)
- BGN (biglycan)
- CLDN7 (claudin 7)
- CST6 (cystatin E/M)
- DMD (dystrophin)
- DSP (desmoplakin)
- FMR1 (fragile X messenger ribonucleoprotein 1)
- GATA3 (GATA binding protein 3)
- HLA-DOA (major histocompatibility complex, class II, DO alpha)
- HSPB1 (heat shock protein family B (small) member 1)
- HSPB2 (heat shock protein family B (small) member 2)
- IFNG (interferon gamma)
- JUN (Jun proto-oncogene, AP-1 transcription factor subunit)
- MX1 (MX dynamin like GTPase 1)
- SLC26A4 (solute carrier family 26 member 4)
- PLIN1 (perilipin 1)
- SULT2A1 (sulfotransferase family 2A member 1)
- TNF (tumor necrosis factor)
- TXNRD1 (thioredoxin reductase 1)
- PUDP (pseudouridine 5'-phosphatase)
- HSD17B6 (hydroxysteroid 17-beta dehydrogenase 6)
- DGAT1 (diacylglycerol O-acyltransferase 1)
- HSPB3 (heat shock protein family B (small) member 3)
- LPIN2 (lipin 2)
- PNPLA6 (patatin like domain 6, lysophospholipase)
- IL36B (interleukin 36 beta)
- IL22 (interleukin 22)
- GAL (galanin and GMAP prepropeptide)
- VCX3A (variable charge X-linked 3A)
- IL36G (interleukin 36 gamma)
- NLGN4X (neuroligin 4 X-linked)
- ERVK-6 (endogenous retrovirus group K member 6, envelope)
- ELOVL3 (ELOVL fatty acid elongase 3)
- DMKN (dermokine)
- IL17F (interleukin 17F)
- FITM2 (fat storage inducing transmembrane protein 2)
- ASPRV1 (aspartic peptidase retroviral like 1)
- SLC27A1 (solute carrier family 27 member 1)
- ERVK-32 (endogenous retrovirus group K member 32, envelope)

Disease: Ichthyoses
UMLS: C0020757
